ZNF843 (zinc finger protein 843)
Homo sapiens, ChEA3 tissue library, brain

Content: genes co-expressed with the factor in samples of this tissue

Co-expressed genes (300):
TCF23, AMD1P4, CTCFL, NIBAN3, KCNK6, TSPAN10, HCAR1, PDE6A, IL12RB1, C5AR2, CA5A, TNFRSF9, RP11-307A17.2, GGT6, MRPS17P1, SLC9A4, RP11-229P13.2, AL365202.1, IKZF3, TMEM236, OTUD6A, SLFN12L, RP11-286N22.8, CCL28, TRIM72,
LRRC74B, EFCAB3, FYB2, F2RL3, NANOG, CASP10, RP5-1000K24.2, CCDC38, CRX, GFI1B, KLHL33, MEFV, C6orf132, MDM4, LY9, HERC2P8, CFAP107, SLC25A45, SACK1F, ZBP1, FAM227A, UGT2A1, CNKSR3, HERC2P5, LDHAL6CP,
PLIN5, SPN, SEC14L6, PTGIR, ZNF554, CASP2, TOGARAM2, NCMAP, TLCD2, SH2D3A, MDS2, YWHAQP5, TRAPPC2, HYAL4, SULT2A1, ANKRD10, LINC02898, PRRG4, TRA2A, CYP4F8, CTC-359D24.3, C1orf56, RP11-153I24.5, TNIP3, GSDMA,
GSG1, RP1-76C18.1, CTD-2554C21.2, RP11-153M7.3, GALR1, ZC3H12D, RP11-490K7.4, KIR3DX1, TMPRSS4, PKD1L2, LYL1, PARD6B, ZNF969P, XRRA1, SPIB, RNF125, CCDC122, AC156455.2, EYS, TRIM73, C4orf36, ARID2, ITK, KCNA7, MEIOC,
MARCKSL1P2, ANKLE1, IYD, AP006285.1, AP006285.2, ADRB3, KLRD1, NUGGC, CRACR2A, KCNJ5, ASZ1, PIGR, RP11-333E13.4, SLC5A1, SCIN, RDH16, SLC30A2, ZNF814, CYP1A2, ZNF556, AC073065.3, IZUMO1, STRN3, CIROZ, SLC34A2,
CABP4, SLC22A25, G6PC1, ATP1A4, PROSER3, HSD17B2, STMND1, DSG3, FCAR, HTN3, USHBP1, KLRK1, NMNAT1, ADGRE2, FBXO48, PLA2G7, GCNT3, MRLN, CIMIP5, IL10, ZNF665, IZUMO2, ZNF716, IAH1, PRDM7,
ADGRF1, CTB-159G17.3, POTEC, TCTN2, ZNF793, PTBP2, CKS2, KCNJ14, ORC6, RP11-169L17.3, ZNF286A, PTPN7, AC016712.1, CATSPERG, RP11-428G5.7, LGSN, TMEM213, KCTD19, REXO1L1P, ATP6V0D2, HAMP, CTD-2311M21.2, CTC-281F24.3, COLEC11, LECT2,
ZNF383, TTC39C, OLA1P3, ATP8B3, OR8S1, CYP2B7P, ACKR2, ADNP, PAN3, CA5B, ANKS4B, POTEH, AC110926.4, CRLF3, TOR1AIP2, DNAJB7, GCSAML, TRIM38, RP11-568K15.1, FCRL2, RP11-460G11.2, IARS2P1, CLN3, SAG, MCOLN3,
KCNMB1, GABPB2, PLA2G4D, TPH2, MR1, LRRC57, DELEC1, MYOM3, CNOT9, MTF2, LRRC2, TAF8, TUT4, CORIN, OR7D2, MZB1, TPTE2P2, MTHFD2P1, FAM110D, CFAP69, CNR2, NUDT19, PSPN, RP4-635E18.9, SLC15A1,
HTRA4, CD300LD, ACOXL, OCLN, CTD-2206N4.4, LAIR1, FAM221A, BSND, HPSE, MOGAT3, RGPD5, ALPK1, PCDHB1, PDE4C, THRAP3, RP11-44F14.1, SDR42E1, EPPIN, GYG2P1, MTFMT, TASL, ZNF738, TMEM45B, RP11-386I23.1, NXNL2,
PARP15, TMEM40, GBP6, CSTL1, CATIP, CHRM5, AL049794.1, AKR1B15, ALG11, ACSM2B, TMEM154, TRIM59, CHP2, TNFAIP8, NUBPL, MRPL42, SLC47A1, CTC-543D15.1, POLR2J3, PABPC1P11, ZNF557, KCNE3, SIGLEC11, SHISAL2A, ZNF8,
AC005176.2, FFAR2, LINC02210, RP11-515E23.1, CEP95, C4BPB, AL354828.1, FOXL2NB, MLANA, LAT2, ZNF431, PNPLA1, NHSL1, EFCAB5, ZNF674, CLEC4M, ACSM2A, SKIDA1, NECTIN4, NOX5, DAPK2, NLRP12, SIGLEC10, RP11-15G8.1, CYP4F11
